neuronal signal transduction
Danio rerio, ZFIN single-gene phenotypes, by affected structure or process

The process in which an activated neuronal cell receptor conveys information down a signaling pathway, resulting in a change in the function or state of a cell. This process may be intracellular or intercellular.

Identifier: GO:0023041
Parent terms: is a signal transduction
Aspect: biological process

Genes whose perturbation gives this phenotype (1):
- scn1lab (sodium channel, voltage-gated, type I like, alpha b): (increased occurrence) zf498Tg + MO2-scn1lab ZDB-PUB-191011-2; (amplitude) zf498Tg + MO2-scn1lab ZDB-PUB-191011-2
